microRNA set: mir-1289
Species: Homo sapiens
Database: miEAA, miRBase Family precursor

microRNAs (2):
- hsa-mir-1289-1
- hsa-mir-1289-2
